# pseudohyphal growth: abnormal

Organism: Saccharomyces cerevisiae S288C
Source: Saccharomyces Genome Database phenotype annotations

Growth in a pattern that occurs in conditions of nitrogen limitation and abundant fermentable carbon source. Cells become elongated, switch to a unipolar budding pattern, remain physically attached to each other, and invade the growth substrate.

Genes whose perturbation gives this phenotype (8):
- DHH1 (DExD/H-box ATP-dependent RNA helicase DHH1): null, homozygous diploid, nitrogen starvation (SLAD) PMID:17041186
- DNF2 (aminophospholipid-translocating P4-type ATPase DNF2): null, homozygous diploid, glucose starvation, decrease in pseudohyphal invasiveness, with a decrease in the size of the outer ring of cells; pseud PMID:32661085; null, homozygous diploid, nitrogen starvation, increase in pseudohyphal colony size compared to wt, and an increase in the number of cells with elo PMID:32661085
- DNF3 (aminophospholipid-translocating P4-type ATPase DNF3): null, homozygous diploid, glucose starvation, pseudohyphae project out of the colony generating an uneven perimeter, suggestive of a role in unifo PMID:32661085
- DNF1 (aminophospholipid-translocating P4-type ATPase DNF1): null, homozygous diploid, glucose starvation, increase in pseudohyphal invasiveness, with an increase in the size of the outer ring of cells PMID:32661085
- BIR1 (survivin): null, homozygous diploid, sporulation medium, 10-20% form pseudohyphal structures under sporulation conditions; some structures formed in presporu PMID:10468581
- KCS1 (inositol polyphosphate kinase KCS1): overexpression, homozygous diploid, nitrogen rich, increased surface pseudohyphal filamentation relative to wt on standard media with normal levels of  PMID:29939992
- CAF20 (Caf20p): null, homozygous diploid, nitrogen starvation (SLAD) PMID:17041186
- SIW14 (putative tyrosine protein phosphatase SIW14): null, homozygous diploid, nitrogen rich, increased surface pseudohyphal filamentation relative to wt on standard media with normal levels of  PMID:29939992

Further genes annotated to more specific terms (1):
GPA2

Child terms with annotated genes: pseudohyphal growth: abnormal (ammonium sulfate) (1)
